Relations of Homo sapiens DCTN2 in MSigDB transcription factor motif sets, through Pathway Commons

DCTN2 has its expression controlled by BACH1; CEBPD; ESR1; ESRRA; ETS2; HNF4A; JUN; NFE2; NFE2L2; NR2F2; PITX2; PPARA; SMAD3; STAT5A; STAT6.